# 14-3-3 protein binding

Organism: Dictyostelium discoideum
Source: Gene Ontology annotations
Aspect: molecular function
Evidence codes: IEA electronic annotation; IPI physical interaction

Binding to a 14-3-3 protein. A 14-3-3 protein is any of a large family of approximately 30kDa acidic proteins which exist primarily as homo- and heterodimers within all eukaryotic cells, and have been implicated in the modulation of distinct biological processes by binding to specific phosphorylated sites on diverse target proteins, thereby forcing conformational changes or influencing interactions between their targets and other molecules. Each 14-3-3 protein sequence can be roughly divided into three sections: a divergent amino terminus, the conserved core region and a divergent carboxy-terminus. The conserved middle core region of the 14-3-3s encodes an amphipathic groove that forms the main functional domain, a cradle for interacting with client proteins.

Genes annotated directly (2):
- DDB_G0269982 (hypothetical protein): enables, IEA
- mhcA (myosin II heavy chain): enables, IPI with fttB PMID:20951045

Identifier: GO:0071889
Parent terms: is a protein binding
